# transmembrane receptor protein serine/threonine kinase signaling pathway (GO:0007178)

Organism: Caenorhabditis elegans
Source: WormEnrichr library Coexpression Predicted GO Biological Process 2018
Set type: genes predicted for the term from their co-expression with genes already linked to it

Genes (173):
aat-5, abts-3, ace-2, acy-1, acy-3, aex-3, apl-1, asd-2, atgp-1, avr-14, B0198.3, bar-1, bug-1, cab-1, camt-1, cca-1, ccb-1, ccch-1, cccp-1, cdk-14, cdka-1, ceh-18, che-12, ckk-1, ckr-2,
clip-1, cpna-5, deb-1, dep-1, dgk-1, dlk-1, dop-2, dop-5, dyc-1, dyn-1, eff-1, efn-2, egl-10, egl-15, egl-19, egl-2, egl-30, egl-44, egl-8, exc-5, exc-7, F10E7.9, F21D12.3, F43B10.1, F54D1.6,
fbxl-1, feh-1, flp-18, frm-3, gar-2, gar-3, gbb-1, gid-2, gpa-7, gpcp-1, gsa-1, hda-4, hif-1, hlh-11, hlh-30, ida-1, iff-2, ipp-5, ist-1, jnk-1, jph-1, kcc-2, kin-1, kin-2, kin-29,
kin-36, klu-1, let-756, lgc-39, lgc-50, lin-14, lin-18, lin-2, lin-59, madd-4, marc-5, mca-2, mec-1, mec-2, mef-2, mgl-2, mlk-1, mrp-1, nac-3, ncr-1, ncx-4, nep-2, nhr-3, nlg-1, nlp-14,
npr-28, olrn-1, pat-12, pde-1, pde-4, pdfr-1, plc-1, plx-2, pry-1, ptl-1, ptp-3, qui-1, ras-1, rbf-1, rei-2, rfip-1, rpl-11.2, sad-1, saeg-1, sem-4, shn-1, slo-1, slo-2, sma-9, snf-11,
snt-1, snt-4, soc-2, sol-1, sup-37, svh-5, syd-1, tag-180, tag-343, tax-6, tbc-16, tmc-1, tni-4, tom-1, tpa-1, trk-1, trp-1, twk-18, twk-8, uig-1, unc-10, unc-103, unc-104, unc-13, unc-14,
unc-18, unc-2, unc-36, unc-41, unc-43, unc-49, unc-53, unc-64, unc-68, unc-7, unc-70, unc-73, unc-77, unc-79, unc-80, unc-82, unc-83, unc-9, unc-96, vhp-1, Y42A5A.1, ZC190.4, zfh-2
